# negative regulation of cell-substrate adhesion (GO:0010812)

Organism: Homo sapiens
Source: miEAA, GO Annotations mature

microRNAs (2):
hsa-miR-183-5p hsa-miR-503-5p
